microRNA set: GO0042789 mrna transcription from rna polymerase ii promoter
Species: Mus musculus
Database: miEAA, miRWalk GO mature

microRNAs (4):
- mmu-miR-136-5p
- mmu-miR-7b-5p
- mmu-miR-146a-5p
- mmu-miR-470-5p
